Infection of ear
Homo sapiens, DisGeNET, all sources

UMLS: C0699744
Class: Disease or Syndrome

Score below 0.1, mostly text-mined (16):
TNF TLR2 BGLAP CD44 COL2A1 GC HLA-DPB1 IGF1 IL1B IL6 IL10 LAMP1 MBL2 TLR4 SMC2 DOCK8
